Organism: Bos taurus
Source: Gene Ontology annotations
Aspect: biological process
Evidence codes: ISS sequence or structural similarity

Genes annotated directly (1):
- AKAP5 (A-kinase anchoring protein 5): involved in, ISS

GO term: negative regulation of adenylate cyclase activity
Any process that stops, prevents, or reduces the frequency, rate or extent of adenylate cyclase activity.
Identifier: GO:0007194
Synonyms: down regulation of adenylate cyclase activity; down-regulation of adenylate cyclase activity; downregulation of adenylate cyclase activity; negative regulation of adenylyl cyclase activity
Parent terms: is a negative regulation of catalytic activity; is a regulation of adenylate cyclase activity
